Set: transferase complex
Species: Homo sapiens
Database: Harmonizome dataset GO Cellular Component Annotations 2015
Description: A protein complex capable of catalyzing the transfer of a group, e.g. a methyl group, glycosyl group, acyl group, phosphorus-containing, or other groups, from one compound (generally regarded as the donor) to another compound (generally regarded as the acceptor). (Gene Ontology, GO_1990234)
Link: http://amigo.geneontology.org/amigo/term/GO:1990234
Set type: cellular component

Genes (543):
POLR2C, DERL1, METTL3, RB1CC1, PYDC1, PRPSAP2, SNRPD1, SNRPB, HCFC1, UBE2N, CUL7, CBLL1, KAT6B, FBXO6, FBXO27, ING4, RABGGTB, CDK2, IKBKB, PPARGC1A, FBXL19, SPTSSA, CCNK, PDSS2, VCP,
EEA1, ENY2, ANAPC2, MAX, DDB1, ACTL6A, NAA30, UBE2A, MEN1, KLHL7, CBX7, TAF10, UBE2B, HOXC10, KANSL1L, BCCIP, OGT, BRPF3, BTRC, RPRD1A, INO80C, USP22, RNF168, WDR82, NAA16,
DNAJA1, OSTC, NEURL2, BRD4, YEATS4, NAA11, PELP1, CDK6, ACVR1B, ELP4, POLR2E, EP400, SNRPF, KAT7, DCAF11, DCAF4, PFKM, PRDX3, FBXO25, TAF5, TRIM40, ORMDL3, POLR1F, CHUK, NUAK2,
POLR1D, POLR2B, SVIP, GTF2H3, PIK3C2G, ABAT, FBXO15, KRTCAP2, SPOP, PRKAA2, POLR3GL, FBXO24, CCNY, SNRPD2, DAD1, RNF144B, SUZ12, FBXO9, PHKG1, DCAF17, DR1, CDK7, KLHL8, PIK3C2B, CBX4,
WWP1, CDC20, KMT2A, HSPD1, TAF2, OGDHL, DCAF13, DYRK2, FBXO10, SPTLC3, EED, CDC26, DDB2, HDAC9, FBXO44, TERT, ENG, POLR3K, RPRD1B, ATG3, KMT2B, TRAF2, RPRD2, SMURF2, SPCS3,
PFKL, SHARPIN, CDC23, TUSC3, PIK3C2A, POLD1, FBXL12, PHF20, CHM, KEAP1, SENP3, PPP1CB, MNAT1, MAP3K13, MAP3K7, PRKN, TAF12, TSPAN17, DTL, FBXO7, CCND3, BRPF1, FBXL2, SPCS1, RCHY1,
POLR2G, ZDHHC9, MSL1, COMMD1, GPR37, SPTLC1, LAS1L, TAF7, MCRS1, TAF6L, WTAP, CCNQ, FBXO11, TRMT61A, SPCS2, RNF40, MAD2L2, POLD3, BRD8, NAA10, ANAPC5, WDR5, RBBP5, ATG13, BRD1,
FBXW5, KLHL42, CUL9, GOLGA7, HSPA8, CHD6, UBE2E1, USP47, POLR2J, KMT2D, CHURC1-FNTB, MGA, TRIM37, POLR2D, WWP2, ATG14, TRMT61B, SETD1B, KANSL2, PRKAA1, POLE, JADE2, TGFBR1, EZH2, AEBP2,
JADE1, CRCP, NUAK1, CLNS1A, MIB2, POLR2I, SNRPE, KAT14, FBXW11, REV3L, RBBP7, EPC1, POLE2, ASH2L, SNRPG, MAT2A, PRKACA, ANAPC10, POLE3, ELP1, UBE2D2, TRPC4AP, KCTD13, RPAP2, CXXC1,
CREBBP, MTF2, TAF9B, CDC27, VAC14, PRKAG1, KAT2B, ANAPC15, SPOPL, TAF5L, DDOST, TOPORS, CCNE1, CUL4A, POLR1H, POLR3A, PIK3R2, FBXO17, PRKACB, BRCA1, DPY30, DPM1, ASB4, RAPGEF4, UBAP2L,
POLR1C, POLR2L, ELOC, PYCARD, RING1, POLR1B, ANAPC1, BRAP, SPTSSB, STT3A, FBXW8, ACTB, PCGF2, OS9, GTF2H4, CDC16, TADA2B, BACC1, HDAC2, MMS19, ULK3, DPM3, MACROH2A1, CUL2, CDK4,
CCNF, CCNC, PIK3CD, NAA38, DCUN1D1, POLR2A, ENC1, DCAF7, BABAM2, POLR2F, DCAF6, PHC2, ARIH1, DNA2, URI1, PRKAR2B, AKAP4, PRKAR2A, STT3B, PHKB, MAP3K5, POLR1E, FZR1, NEXMIF, METTL1,
PDSS1, JADE3, PRKAB1, YEATS2, ZNF335, GAN, PIK3C3, RPN2, DLST, PUF60, RNF11, RNF8, RNF7, RUVBL1, CACUL1, SUPT20H, POLR3D, OGDH, KAT5, FBXL4, BRCC3, SAP130, POLR3F, CHRAC1, TAF1,
ERCC2, DCAF5, MSL3, ING5, CBX2, DAB2, MRGBP, USP51, NAA50, PRKAG2, AMFR, PHF19, ING3, TAF6, ANAPC11, UBE2C, KDM5A, KLHL2, RBX1, DMAP1, PRKAG3, FBXL21P, PRKAB2, FBXW7, ERCC5,
TRRAP, PHF1, NEDD4, SGF29, POLR2K, RNF20, KMT2E, PRKAR1A, PIK3R4, FBXO4, PIK3CB, NEK10, PIK3R1, POLG, POLR2H, TADA3, ERCC8, SKP2, PRPF31, PHKG2, ZZZ3, SNW1, UBE2S, ERCC3, ACVR1,
PRKAR1B, UBE2D1, RNF31, DCAF8, MAGT1, KLHL22, UBR1, MSL2, SORBS1, BUB1B, UBE2L3, PHKA2, SUPT20HL2, CCND1, CUL3, KCTD10, METTL14, IRS1, POLR3C, CDK14, RNF2, CHML, DHTKD1, ATXN7L3, ZNF768,
FBXO21, PPP1CA, ACVR1C, PCGF6, POLR2M, KLHL20, E2F6, SNRPD3, FBXW4, LMO7, CUL1, FBXO31, ELP3, POLR1G, PIK3R6, STK38, RABGGTA, TRAF7, ERN1, SIRT1, UBR2, PIK3CG, KLHL3, CBX5, PAXIP1,
ANAPC4, BARD1, KMT2C, EZH1, PIK3R5, NCOA6, DCAF16, KANSL3, TAF4, UBE2I, ASB2, KLHL25, FBXL7, CHD8, SKP1, PIK3CA, TADA2A, ANAPC7, KANSL1, RPN1, TADA1, CRBN, NAA20, JARID2, CUL5,
ANAPC16, POLR3H, STUB1, MBIP, CDK13, KAT6A, BECN1, GTF2H1, INSR, PIK3R3, SUPT7L, PPP1CC, FBXO8, EP300, MORF4L1, GLMN, PGGT1B, DCAF12, CAND1, SPTLC2, CCNH, NAA35, MTOR, RBBP4, PHC3,
KLHL21, KLHL9, MEAF6, KAT2A, KLHL41, FNTA, RBCK1, USP33, PRPSAP1, IKBKG, POLR3G, SUPT3H, NAT16, MYO6, KLHL12, KLHL13, UBE4A, TNFAIP1, UBE2U, CDKN1B, POLR1A, CDK9, PRMT5, ERC1, CCNT1,
RECQL5, CBX8, ANAPC13, POLE4, EPC2, DCAF10, POLR3B, ULK1, ELP2, ULK2, PHC1, SUGT1, CAB39, RAPGEF3, PAGR1, RUVBL2, ZER1, ELOB, KDM6A, CDKN1A, PFKFB1, FBXL3, SETD1A, TGFBR2, FBXL5,
KAT8, MAT2B, DPM2, NAA15, UBE4B, MACROH2A2, TRIM21, WDR77, FBXO2, CCND2, CDK12, FBXL15, TENT2, OTULIN, TAF9, PRPS2, CUL4B, TEX10
